# Ubtf

Organism: Mus musculus
Source: miEAA, TransmiR Transcription factors precursor

microRNAs (56):
mmu-mir-103-2, mmu-mir-107, mmu-mir-1199, mmu-mir-12181, mmu-mir-12191, mmu-mir-1306, mmu-mir-132, mmu-mir-148b, mmu-mir-1843a, mmu-mir-1902, mmu-mir-1933, mmu-mir-193a, mmu-mir-1948, mmu-mir-1956, mmu-mir-1970c, mmu-mir-212, mmu-mir-3103, mmu-mir-3473c, mmu-mir-3473g, mmu-mir-3618, mmu-mir-5099, mmu-mir-5120, mmu-mir-5130, mmu-mir-5135, mmu-mir-5616,
mmu-mir-5619, mmu-mir-5620, mmu-mir-6236, mmu-mir-6374, mmu-mir-6391, mmu-mir-6904, mmu-mir-6914, mmu-mir-6915, mmu-mir-6931, mmu-mir-6962, mmu-mir-6964, mmu-mir-6970, mmu-mir-6971, mmu-mir-7012, mmu-mir-7019, mmu-mir-7031, mmu-mir-7042, mmu-mir-7057, mmu-mir-7065, mmu-mir-7117, mmu-mir-7227, mmu-mir-7231, mmu-mir-744, mmu-mir-760, mmu-mir-761,
mmu-mir-7661, mmu-mir-7669, mmu-mir-8095, mmu-mir-8097, mmu-mir-8105, mmu-mir-9718
